# myasthenic syndrome

Organism: Homo sapiens
Source: Enrichr library OMIM Expanded
Set type: genes associated with a disease
Resource: http://www.omim.org/downloads

Genes (85):
- ADCY1 (adenylate cyclase 1)
- ADCY2 (adenylate cyclase 2)
- ADCY5 (adenylate cyclase 5)
- ADORA2A (adenosine A2a receptor)
- ADRB2 (adrenoceptor beta 2)
- AHR (aryl hydrocarbon receptor)
- AIP (AHR interacting HSP90 co-chaperone)
- AKAP13 (A-kinase anchoring protein 13)
- APC (APC regulator of Wnt signaling pathway)
- ARHGEF4 (Rho guanine nucleotide exchange factor 4)
- ARNT (aryl hydrocarbon receptor nuclear translocator)
- AXIN2 (axin 2)
- BUB1 (BUB1 mitotic checkpoint serine/threonine kinase)
- CAV1 (caveolin 1)
- CAV3 (caveolin 3)
- CCND1 (cyclin D1)
- CDK1 (cyclin dependent kinase 1)
- CDX2 (caudal type homeobox 2)
- CEBPA (CCAAT enhancer binding protein alpha)
- CGA (glycoprotein hormones, alpha polypeptide)
- CHRNA1 (cholinergic receptor nicotinic alpha 1 subunit)
- CHRNB1 (cholinergic receptor nicotinic beta 1 subunit)
- CHRND (cholinergic receptor nicotinic delta subunit)
- CHRNE (cholinergic receptor nicotinic epsilon subunit)
- CREB1 (cAMP responsive element binding protein 1)
- CREBBP (CREB binding lysine acetyltransferase)
- CRHR1 (corticotropin releasing hormone receptor 1)
- CSNK2A1 (casein kinase 2 alpha 1)
- CSNK2A2 (casein kinase 2 alpha 2)
- CTBP1 (C-terminal binding protein 1)
- CTNNB1 (catenin beta 1)
- CXCR2 (C-X-C motif chemokine receptor 2)
- DRD1 (dopamine receptor D1)
- DRD2 (dopamine receptor D2)
- EGFR (epidermal growth factor receptor)
- EP300 (EP300 lysine acetyltransferase)
- FOS (Fos proto-oncogene, AP-1 transcription factor subunit)
- FUS (FUS DNA/RNA binding protein)
- GIPC1 (GIPC PDZ domain containing family member 1)
- GNAI2 (G protein subunit alpha i2)
- GNAQ (G protein subunit alpha q)
- GNAS (GNAS complex locus)
- GTF2B (general transcription factor IIB)
- HDAC2 (histone deacetylase 2)
- HMGA2 (high mobility group AT-hook 2)
- HNF1A (HNF1 homeobox A)
- HNF1B (HNF1 homeobox B)
- HNF4A (hepatocyte nuclear factor 4 alpha)
- HSP90AA1 (heat shock protein 90 alpha family class A member 1)
- IGF1R (insulin like growth factor 1 receptor)
- IQGAP1 (IQ motif containing GTPase activating protein 1)
- JAK1 (Janus kinase 1)
- JAK2 (Janus kinase 2)
- KPNA2 (karyopherin subunit alpha 2)
- LHB (luteinizing hormone subunit beta)
- LHCGR (luteinizing hormone/choriogonadotropin receptor)
- MEN1 (menin 1)
- MUSK (muscle associated receptor tyrosine kinase)
- NCOR2 (nuclear receptor corepressor 2)
- NFKB1 (nuclear factor kappa B subunit 1)
- NHERF1 (NHERF family PDZ scaffold protein 1)
- NR2F1 (nuclear receptor subfamily 2 group F member 1)
- OPRD1 (opioid receptor delta 1)
- PIK3R1 (phosphoinositide-3-kinase regulatory subunit 1)
- PLAG1 (PLAG1 zinc finger)
- POU2F1 (POU class 2 homeobox 1)
- PPARA (peroxisome proliferator activated receptor alpha)
- PPP2CA (protein phosphatase 2 catalytic subunit alpha)
- PRKACA (protein kinase cAMP-activated catalytic subunit alpha)
- PTGIR (prostaglandin I2 receptor)
- PTK2 (protein tyrosine kinase 2)
- PTPN13 (protein tyrosine phosphatase non-receptor type 13)
- PTPRK (protein tyrosine phosphatase receptor type K)
- PTPRU (protein tyrosine phosphatase receptor type U)
- RAPSN (receptor associated protein of the synapse)
- RELA (RELA proto-oncogene, NF-kB subunit)
- RGS18 (regulator of G protein signaling 18)
- SCN4A (sodium voltage-gated channel alpha subunit 4)
- SMAD1 (SMAD family member 1)
- STAT3 (signal transducer and activator of transcription 3)
- TFAP2A (transcription factor AP-2 alpha)
- THRA (thyroid hormone receptor alpha)
- TSHB (thyroid stimulating hormone subunit beta)
- TSHR (thyroid stimulating hormone receptor)
- VIPR1 (vasoactive intestinal peptide receptor 1)
